Gene list: AFTPH
Species: Homo sapiens
Database: Harmonizome dataset Pathway Commons Protein-Protein Interactions
Description: aftiphilin.  (NCBI Entrez Gene Database, 54812)
Link: http://www.ncbi.nlm.nih.gov/gene/54812
Set type: interacting protein
Association: protein-protein associations from low-throughput or high-throughput protein-protein interaction data
Measurement: association by data aggregation

Genes (12):
- UBC (ubiquitin C)
- GGA2 (golgi associated, gamma adaptin ear containing, ARF binding protein 2)
- AP1G1 (adaptor related protein complex 1 subunit gamma 1)
- LIG4 (DNA ligase 4)
- NRF1 (nuclear respiratory factor 1)
- HNF4A (hepatocyte nuclear factor 4 alpha)
- GGA3 (golgi associated, gamma adaptin ear containing, ARF binding protein 3)
- AP1G2 (adaptor related protein complex 1 subunit gamma 2)
- STAT5B (signal transducer and activator of transcription 5B)
- UBE3A (ubiquitin protein ligase E3A)
- GGA1 (golgi associated, gamma adaptin ear containing, ARF binding protein 1)
- HNF1A (HNF1 homeobox A)
